positive regulation of catabolic process
Homo sapiens, Gene Ontology annotations

Any process that activates or increases the frequency, rate or extent of the chemical reactions and pathways resulting in the breakdown of substances.

Identifier: GO:0009896
Synonyms: positive regulation of breakdown; positive regulation of catabolism; positive regulation of degradation; up regulation of catabolic process; up-regulation of catabolic process; upregulation of catabolic process
Parent terms: is a positive regulation of metabolic process; is a regulation of catabolic process
Regulates: positively regulates catabolic process
Child terms with annotated genes: positive regulation of mitochondrial RNA catabolic process (3); positive regulation of autophagy (158); positive regulation of nucleotide catabolic process (25); positive regulation of protein catabolic process (220); positive regulation of glycogen catabolic process (3); RNA destabilization (194); positive regulation of lipid catabolic process (28); positive regulation of mRNA catabolic process (206); positive regulation of collagen catabolic process (1); positive regulation of ornithine catabolic process (1); positive regulation of hydrogen peroxide catabolic process (1); positive regulation of DNA catabolic process (4); positive regulation of glucose catabolic process to lactate via pyruvate (2); positive regulation of miRNA catabolic process (13); positive regulation of receptor catabolic process (9)
Aspect: biological process
Further genes annotated only to more specific terms: 631
Evidence codes: IEA electronic annotation

Genes annotated directly: involved in, IEA (7):
ATG7, ITCH, PRKN, SNX18, SNX33, SNX9, TRIM32
